Organism: Danio rerio
Source: Alliance of Genome Resources curated wild-type expression
Aspect: zebrafish anatomy

Genes expressed here (30):
- id1 (inhibitor of DNA binding 1, HLH protein): (Adult, RNA in situ) PMID:26107416
- pink1 (PTEN induced kinase 1): (Adult, immunohistochemistry) PMID:20600915
- anos1b (anosmin 1b): (Adult, RNA in situ) PMID:22472058
- id3 (inhibitor of DNA binding 3): (Adult, RNA in situ) PMID:26107416
- maoa (monoamine oxidase a): (Adult, RNA in situ) PMID:16917825
- cadm1a (cell adhesion molecule 1a): (Adult, RNA in situ) PMID:18095341
- adipor2 (adiponectin receptor 2): (Adult, RNA in situ) PMID:30843204
- cadm2a (cell adhesion molecule 2a): (Adult, RNA in situ) PMID:18095341
- dre-let-7h (microRNA let7h): (Adult, RNA in situ) PMID:17711588
- kiss1ra (KISS1 receptor a): (Adult, immunohistochemistry) PMID:31471710
- zbtb18 (zinc finger and BTB domain containing 18): (Adult, RNA in situ) PMID:26107416
- adipor1a (adiponectin receptor 1a): (Adult, RNA in situ) PMID:30843204
- anos1a (anosmin 1a): (Adult, RNA in situ) PMID:22472058
- pcdh17 (protocadherin 17): (Adult, RNA in situ) PMID:25612302
- id2a (inhibitor of DNA binding 2a): (Adult, RNA in situ) PMID:26107416
- cyp19a1b (cytochrome P450 family 19 subfamily A member 1b): (Juvenile:Days 45-89, immunohistochemistry) PMID:17937394; (Juvenile:Days 30-44, immunohistochemistry) PMID:17937394; 1 more
- id4 (inhibitor of DNA binding 4): (Adult, RNA in situ) PMID:26107416
- crhb (corticotropin releasing hormone b): (Adult, RNA in situ) PMID:17436299
- adipor1b (adiponectin receptor 1b): (Adult, RNA in situ) PMID:30843204
- cadm3 (cell adhesion molecule 3): (Adult, RNA in situ) PMID:18095341
- tac3a (tachykinin precursor 3a): (Adult, RNA in situ) PMID:22430310
- smim20 (small integral membrane protein 20): (Adult, RNA in situ) PMID:33385537
- cadm4 (cell adhesion molecule 4): (Adult, RNA in situ) PMID:18095341
- gad1b (glutamate decarboxylase 1b): (Adult, RNA in situ) PMID:19673006
- dre-mir-221 (microRNA 221): (Adult, RNA in situ) PMID:17711588
- th (tyrosine hydroxylase): (Adult, RNA in situ) PMID:20123022; (Juvenile:Days 30-44, RNA in situ) PMID:20017209
- cdh6 (cadherin 6): (Adult, RNA in situ) PMID:25612302
- prok2 (prokineticin 2): (Adult, RNA in situ) PMID:20102264
- cadm2b (cell adhesion molecule 2b): (Adult, RNA in situ) PMID:18095341
- pcdh19 (protocadherin 19): (Adult, RNA in situ) PMID:25612302

Structure: suprachiasmatic nucleus
Diencephalic nucleus that is part of the preoptic area and is ventrolateral to the caudal parvocellular preoptic nucleus. From Neuroanatomy of the Zebrafish Brain.
Identifier: ZFA:0000441
Parent terms: is a diencephalic nucleus; part of preoptic area
